GO term: mitochondrial outer membrane
Species: Candida albicans SC5314
Database: Gene Ontology annotations
Description: The outer, i.e. cytoplasm-facing, lipid bilayer of the mitochondrial envelope.
Identifier: GO:0005741
Synonyms: mitochondrion outer membrane; outer mitochondrial membrane; outer mitochondrion membrane
Parent terms: is a mitochondrial membrane; is a organelle outer membrane
Child terms with annotated genes: cytoplasmic side of mitochondrial outer membrane (1); outer mitochondrial membrane protein complex (10)
Aspect: cellular component
Evidence codes: IBA biological aspect of ancestor; IDA direct assay; IEA electronic annotation; ISS sequence or structural similarity

Genes annotated directly (5):
- CAALFM_C101490WA (uncharacterized protein): located in, IEA | is active in, IBA
- CAALFM_C208060WA (uncharacterized protein): located in, IEA
- CTN1 (carnitine O-acetyltransferase): located in, ISS PMID:15219562
- TOM40 (Tom40p): located in, IEA
- YDJ1 (type I HSP40 co-chaperone): located in, IDA PMID:29082232

Genes annotated directly: is active in, IBA (15):
BNA4 CAALFM_C109060CA CAALFM_C303510CA CAALFM_C500350CA CAALFM_C700120WA CAALFM_CR00890CA CAALFM_CR03640CA FZO1 GEM1 MCP1 MIM1 POR1 TOM7 TOM70 VPS13

Further genes annotated to more specific terms (9):
MDM10, MDM12, MDM34, MMM1, SAM37, SAM50, SAM51, TOM20, TOM22
